# PMC5831902 F3

Organism: Homo sapiens
Source: Enrichr library PFOCR Pathways 2023
Set type: genes read from a pathway figure of a published paper
Resource: https://pfocr.wikipathways.org/

Genes (9):
- AKAP5 (A-kinase anchoring protein 5)
- DYRK1A (dual specificity tyrosine phosphorylation regulated kinase 1A)
- HOMER2 (homer scaffold protein 2)
- ITPR1 (inositol 1,4,5-trisphosphate receptor type 1)
- LRRK2 (leucine rich repeat kinase 2)
- ORAI1 (ORAI calcium release-activated calcium modulator 1)
- STIM1 (stromal interaction molecule 1)
- TAB1 (TGF-beta activated kinase 1 (MAP3K7) binding protein 1)
- TAB2 (TGF-beta activated kinase 1 (MAP3K7) binding protein 2)

Study: PMC5831902
